Organism: Homo sapiens
Source: Harmonizome dataset GeneSigDB Published Gene Signatures
Set type: PubMedID
Association: gene-PubMedID associations by PubMedID of publication reporting gene signature
Measurement: association by data aggregation

Genes (8):
MIR150, MIR181A1, MIR186, MIR191, MIR223, MIR342, MIR376C, MIR423

Set: 20448109-Table1b
Study: PMID:20448109
Link: http://genesigdb.org/genesigdb/signaturedetail.jsp?signatureId=20448109-Table1b
